# GOMF_HYDROLASE_ACTIVITY_HYDROLYZING_N_GLYCOSYL_COMPOUNDS

Organism: Mus musculus
Source: MSigDB 2026.2.Mm, GO molecular function

hydrolase activity, hydrolyzing N-glycosyl compounds

Members (37):
Fam118b Pcna Mbd4 Il1rl2 Neil3 Ogg1 Sarm1 Mutyh Nthl1 Ung Il18rap Il1rl1 Adprhl1 Il1rapl2 Tdg Il1rap Smug1 Dnph1 Adprh Il18r1 Il1rapl1 Art5 Neil2 Il1r1 Macrod1
Cd38 Qng1 Dctd Mpg Neil1 Oard1 Man2a1 Adprs Macrod2 Bst1 Art2b Man2a2

Exact source: GO:0016799
